Organism: Homo sapiens
Source: Harmonizome dataset NURSA Protein Complexes
Set type: protein complex
Association: protein-protein complex associations by identification of protein in complex recovered using IP-MS
Measurement: protein complex by immuno-precipitation followed by mass spectrometry

Genes (77):
TUBB6, POLR3H, NUMA1, USP7, ABCA13, GTF3C1, NPM1, PBRM1, HUWE1, RUVBL1, BAP1, NUP153, ULBP3, UGT1A3, ACTL8, FLACC1, BAG6, FHL3, RPL7, HSPA5, ACTG2, PPIP5K1, TUBB4B, ZBTB11, THSD1,
LMNA, FLNA, CCAR2, JPH4, ADA, UBQLN4, HSPA1B, HSPA2, MADD, GTF3C5, HSPB1, TJP2, TUBA3E, APLP2, CHD8, GPSM2, TUBA1C, HSPA1L, SMARCC2, TPR, HNRNPK, TRIM27, HSP90AA1, CYP11B2, HAPSTR1,
CDC5L, HSPA8, DNAH5, RAB33B, PARP1, TOP2A, TUBB2A, RPL10A, KPNB1, HCFC1, MYO5A, GET4, PCBP2, GOLGA1, GMPS, TASOR2, NUP50, EIF4A1, NEK1, TUBB, HSPA6, CFAP410, HSP90AB1, UBA52, C4orf54,
KPNA2, PPIP5K2

Gene list: EPI-1597-1 (BLNK)
